melanosome localization
Danio rerio, Gene Ontology annotations

Any process in which a melanosome is transported to, and/or maintained in, a specific location within the cell.

Identifier: GO:0032400
Synonyms: melanosome localisation
Parent terms: is a pigment granule localization
Child terms with annotated genes: establishment of melanosome localization (19); melanosome transport (19)
Aspect: biological process
Evidence codes: IGI genetic interaction; IMP mutant phenotype; ISS sequence or structural similarity

Genes annotated directly (4):
- adcy3a (adenylate cyclase 3a): acts upstream of or within, IGI with ZFIN:ZDB-GENO-240216-10 PMID:36430661
- adcy5 (adenylate cyclase 5): acts upstream of or within, IGI with ZFIN:ZDB-GENO-240216-10 PMID:36430661; IMP PMID:36430661
- mchr2b (melanin concentrating hormone receptor 2b): acts upstream of or within, IMP PMID:33301440
- zgc:91968 (zgc:91968): involved in, ISS

Further genes annotated to more specific terms (18):
cfap418, ttc8, ift122, bbip1, rab11a, rab3ip, cep131, mkks, bbs4, bbs2, bbs5, ocrl, prickle2b, arl6, ippk, bloc1s6, inpp5e, inpp5b
